Disease: autosomal recessive spinocerebellar ataxia 34
Species: Homo sapiens
Database: Rat Genome Database disease ontology annotations
Description: An autosomal recessive cerebellar ataxia that has material basis in homozygous mutation in the CA8 gene on chromosome 8q12.1.
Identifier: DOID:0070558
Synonyms: CAMRQ3; CAMRQ syndrome 3; cerebellar ataxia and mental retardation with or without quadrupedal locomotion 3; cerebellar ataxia, impaired intellectual development, and dysequilibrium syndrome 3; CEREBELLAR ATAXIA, INTELLECTUAL DISABILITY, AND DYSEQUILIBRIUM SYNDROME 3; cerebellar ataxia, mental retardation, and disequilibrium syndrome 3
Parent terms: is a autosomal recessive cerebellar ataxia; is a cerebellar ataxia, impaired intellectual development, and dysequilibrium syndrome
Evidence codes: EXP inferred from experiment; IAGP association of genotype and phenotype; ISS sequence or structural similarity

Genes annotated directly (1):
- CA8 (carbonic anhydrase 8 (inactive)): EXP from CTD; IAGP from ClinVar; IAGP from OMIM; 2 more
